Organism: Homo sapiens
Source: miEAA, miRPathDB GO Biological process mature

microRNAs (35):
hsa-miR-101-3p hsa-miR-103a-3p hsa-miR-107 hsa-miR-124-3p hsa-miR-126-3p hsa-miR-1277-3p hsa-miR-132-3p hsa-miR-140-5p hsa-miR-144-3p hsa-miR-145-5p hsa-miR-146a-5p hsa-miR-152-3p hsa-miR-155-5p hsa-miR-17-3p hsa-miR-182-5p hsa-miR-186-5p hsa-miR-199a-3p hsa-miR-200b-3p hsa-miR-200c-3p hsa-miR-203a-3p hsa-miR-206 hsa-miR-221-3p hsa-miR-26a-5p hsa-miR-296-5p hsa-miR-29a-3p
hsa-miR-30a-3p hsa-miR-30a-5p hsa-miR-30b-5p hsa-miR-31-5p hsa-miR-379-3p hsa-miR-503-5p hsa-miR-6825-5p hsa-miR-7-1-3p hsa-miR-7-2-3p hsa-miR-9-5p

microRNA set: regulation of sprouting angiogenesis
